# parasubthalamic nucleus (migrated)

Organism: Mus musculus
Source: Enrichr library Allen Brain Atlas
Set type: genes expressed above or below the brain average in a brain structure
Resource: http://www.brain-map.org/

Up-regulated or higher (301):
Zfp618, Phospho2, Hycc1, Nudt1, Mrgprx3-ps, TAS2R60, Alppl2, Nmrk1, Arfip1, Surf2, Dnajc16, Fosl2, Dusp19, Ido2, Cwc15, Ccs, Btf3l4, Sh3kbp1, Pah, Tnfsf14, Usp1, Fbln1, Trim39, Tbxas1, Zc3h8,
Dennd10, Tmem168, Shd, Arl10, Pafah2, Kif2c, P2rx3, Hck, Rccd1, Jarid2, Stard6, Rax, Bpifa1, Il17rd, Art4, Alpi, Sp1, Nbr1, Shq1, Sft2d2, Luc7l, Ccdc93, Lamb2, Aldh1l1, Dcxr,
Angel2, Enox2, Syt17, Kmt5c, Fgf20, Ankrd49, Nkg7, Wnt6, Il2rg, Sema4a, Bloc1s1, Cd247, Lmbr1l, Adrb2, Snx20, Tlr3, Sds, Macrod1, Adamts2, Rbpms, Arhgap22, Tmc3, Hoxb6, Slc6a6, Loxl3,
Gcgr, Pcdhga2, Ccdc51, Rbmx2, Efcab5, Frg1, Smad2, Bcs1l, Appbp2, Slc16a10, Nubpl, Pdcd11, Itgb6, Adcyap1, Kif17, Fam161a, Amhr2, Rab38, Atg7, Mycbpap, Heatr6, Nhlh2, Adamts1, Nfil3, Dmbt1,
Ccn4, Il2ra, UGT2B28, Fam89b, Ttc23l, C21ORF62, Nr1h3, Pnpla2, Dcaf10, Nme3, Cd300e, Rhebl1, Mpo, Ccdc85a, Isl2, Mrps23, Cd8b1, Rcbtb2, Icam2, P2ry10, Cdh3, Pcdhb14, Gpr62, Nmur1, Itm2a,
Cdkal1, Tmem38b, C3ar1, Gpc4, Gsta3, Catsperg2, Slc28a2, LOC81691, Sass6, Rab8a, Ddx20, C19ORF53, Sytl1, Msrb2, Itpripl1, Letmd1, Slc6a3, Eml6, Accs, Washc3, Crip1, Slc25a24, Mttp, Bhlha15, Sesn2,
Ripk3, Cpxm2, Slc18a2, Tgfbr1, Aldh1l2, Slc24a1, Insl5, Pabpc4l, Arg1, C6ORF211, Aaas, Pmch, Col9a1, Cd200r1, Cd1d1, Rnase4, Lair1, Akr1b10, Arsk, Rnase10, Rpia, Iqce, Tnk1, Chrna10, Ccl22,
Hacl1, Pax9, Flt1, Btn1a1, Or5a1, Rhod, Rbm4, C1ORF174, Pms1, Tac2, Cln3, Prkab1, SAA2-SAA4, Fcrl5, Igf2, Aqp7, Cdkl4, Htr6, Hoxb13, Or6s1, UGT1A4, Gabrp, Lamp3, Krcc1, Bpifa2,
Lsm2, Mlc1, Mlana, Hsd3b2, Mgp, Pkp4, Cwc25, Abcb7, Asb9, Ccn1, Rfx6, Ydjc, Ggt1, A1bg, Pabpc4, Hdc, Sh3yl1, Lap3, Cftr, Arl6, Aspn, Rgs3, Podnl1, Il10, Slc6a16,
Fbxl4, Dclre1b, Wif1, Tgm5, Ung, C1ql4, Unc119, Il36b, Zswim5, Scp2, Hspb8, Megf8, Adgrg6, Clcf1, Lgi4, Mylk, Fam53a, Nup42, Avpr1a, Cry1, Msx2, Ldoc1, Fbxo43, Dock6, Dera,
Etfdh, Rbm44, Cdk20, Kin, Nek2, Aknad1, Adamtsl5, Edn3, Muc13, Slc25a38, Slc30a5, Gpn3, Vwa1, Rubcnl, Slc3a1, Slc6a18, Pitx2, F13b, MZT2A, Nkain4, Dhrs7c, Gfra3, Wee2, C7ORF34, ZNF205,
Slc39a11, Tnfrsf17, Cdk18, Cldn12, Atxn1, Cxcl13, Mapkap1, Eaf2, Peli2, Slc23a1, Pcbd1, Tigd2, Snapc5, Spon2, Gfi1, Cmklr2, Mthfd2, Cartpt, Syt15, Pacrgl, Ano1, Cyp2e1, Gbp6, Ccdc7a, Rbm27,
C19ORF47

Down-regulated or lower (300):
Abcc5 Abraxas1 Adamts10 Adgrb1 Adprhl1 Agrp Angptl6 Ankrd12 Ankrd29 Ankrd34a Arl11 Arl16 Armc10 Asph Atp9b B3galt1 Barx1 Bcorl1 C12ORF60 C12ORF65 C16ORF46 C16ORF59 C4ORF36 C6ORF222 C9ORF9
Cacybp Camk1d Caskin1 Ccdc27 Ccnj Ccno Cct3 Cd72 Cdc16 Cdk6 Cdkn2a Cenpp Cggbp1 Chchd4 Cklf Clps Col27a1 Col5a3 Commd7 Cops3 Corin Crisp1 Cse1l Cxxc5 Dars1
Decr2 Cr2 Dnaja1 Dock3 Dpp8 Dpy19l3 Drc7 Dstyk Dus4l Dydc2 Dzip3 E2f2 Ebf1 Edn1 Eef1akmt2 Egln1 Egr4 Elac2 Elavl1 Exoc4 Exoc5 Exoc8 Fam91a1 Farp1 Fbxl15
Fbxo42 Fcamr Fibcd1 Fitm1 Fktn Foxi3 Foxn2 Fxyd3 Gab3 Gatad1 Gcc1 Gfod1 Gigyf2 Glcci1 Gon4l Gpatch1 Gpkow Gpr135 Gpr15 Greb1l Grpel2 Gsc Gtf2a1 Gyg1 Hdx
Hgs Hif1an Hif3a Hnrnpf Hoxa7 Hoxc12 Hoxc4 Hps1 Ift46 Ift54 Igf2r Ints11 Ints4 Isg20l2 Isx Itpr1 Izumo1 Jmjd1c Katna1 Katnb1 Kbtbd2 Kcnab1 Kcnk9 Kcp Kctd17
Klf12 Klhl14 Krt12 Krt35 Krt79 Krt82 Ksr1 L3mbtl3 Lag3 Laptm4b Layn Lif Lmnb1 Lmnb2 LOC100652824 LOC102288414 Lrrc36 Lrriq1 Lrriq4 Ly6g5c Mafb Map2k2 Marchf3 Marchf9 Marveld3
Mchr1 Mdc1 Meis2 Mgat5 Mill2 Mitf Mob4 MRGPRX4 Mrpl10 Mrpl41 Msh6 Mtg1 Mthfs Mtpap Mtrf1l Mylpf Naa30 Ncbp2 Ncln Ndufa1 Nfam1 Nlrp2 Nol10 Npvf Nt5m
Ntaq1 Ntrk3 Nudt16l1 Nudt6 Ogfod2 Opcml Or13j1 Or51f2 Or8d4 Pacsin3 Pcdhb6 Pcgf3 Pdcd10 Pdcd6 Pde6c Pds5a Pex11a Pex11b Pias3 Pigk Pigx Plac8l1 Plbd2 Plekhg6 Plpbp
Pnpla5 Ppil1 Prrg2 Psmd12 PTPN20B Pudp Pum1 Pygo1 Rab10 Rbm3 Rbm7 Rdh11 REG1B Rhbdl3 Rhobtb2 Rhot1 Rnf217 Rnf41 Rnf6 Rnf7 Rnft2 Rpa1 Rtp1 Rwdd3 Scgb3a1
Scnn1a Sctr Sema3g Septin10 Serpina12 Serpina7 Setdb1 Sh3rf3 Shcbp1 Shox2 Sin3a Sirt4 Slc5a1 SLCO6A1 Smtnl2 Smurf2 Smyd3 Snrnp200 Snx31 Snx33 Snx9 Spen Spred2 Ss18 Rp2
Stoml2 Supv3l1 Tada1 Taf8 Tarm1 Tbc1d21 Tbc1d2b Tbk1 Tbl1x Ticam2 Tlk2 Tm4sf20 Tmcc2 Tmed5 Tmem216 Tmem82 Tnnt1 Tnnt2 Tnrc18 Tor2a Tpd52l1 Traf1 Trim36 Trim8 Trip11
Trpv2 Twist1 Uggt2 Umodl1 Usp36 Vipr2 Vps36 Vps4b Vrk1 Wrap53 Zdhhc21 Zdhhc3 Zfc3h1 Zfp146 Zfp341 Zfp367 Zfp513 Zfp608 Zfp667 Zfp697 Zfp800 Zfp804a ZNF438 Zp3 Zswim7
